Set: TG(18:4(6Z,9Z,12Z,15Z)/18:3(6Z,9Z,12Z)/22:6(4Z,7Z,10Z,13Z,16Z,19Z))
Species: Homo sapiens
Database: Harmonizome dataset HMDB Metabolites of Enzymes
Link: http://www.hmdb.ca/metabolites/HMDB55457
Set type: metabolite
Association: protein-metabolite associations by manual literature curation
Measurement: association by literature curation

Genes (34):
- MOGAT3 (monoacylglycerol O-acyltransferase 3)
- MOGAT1 (monoacylglycerol O-acyltransferase 1)
- APOA4 (apolipoprotein A4)
- SLC27A1 (solute carrier family 27 member 1)
- MOGAT2 (monoacylglycerol O-acyltransferase 2)
- MGLL (monoglyceride lipase)
- DGAT2 (diacylglycerol O-acyltransferase 2)
- CES1 (carboxylesterase 1)
- LIPG (lipase G, endothelial type)
- CPT2 (carnitine palmitoyltransferase 2)
- CEL (carboxyl ester lipase)
- APOE (apolipoprotein E)
- LIPE (lipase E, hormone sensitive type)
- CPT1B (carnitine palmitoyltransferase 1B)
- CD36 (CD36 molecule (CD36 blood group))
- CETP (cholesteryl ester transfer protein)
- PLB1 (phospholipase B1)
- LPL (lipoprotein lipase)
- DGAT1 (diacylglycerol O-acyltransferase 1)
- APOB (apolipoprotein B)
- LIPF (lipase F, gastric type)
- APOA1 (apolipoprotein A1)
- PNPLA3 (patatin like domain 3, 1-acylglycerol-3-phosphate O-acyltransferase)
- MTTP (microsomal triglyceride transfer protein)
- PNLIP (pancreatic lipase)
- APOA5 (apolipoprotein A5)
- CPT1A (carnitine palmitoyltransferase 1A)
- PNLIPRP2 (pancreatic lipase related protein 2 (gene/pseudogene))
- P4HB (prolyl 4-hydroxylase subunit beta)
- LIPC (lipase C, hepatic type)
- APOC3 (apolipoprotein C3)
- PNLIPRP1 (pancreatic lipase related protein 1)
- PNPLA4 (patatin like domain 4, phospholipase and triacylglycerol lipase)
- LIPA (lipase A, lysosomal acid type)
